sigma factor antagonist activity
Escherichia coli K-12, Gene Ontology annotations

The function of binding to a sigma factor and stopping, preventing or reducing the rate of its transcriptional activity.

Identifier: GO:0016989
Synonyms: anti-sigma factor activity
Parent terms: is a transcription corepressor activity
Aspect: molecular function
Evidence codes: IBA biological aspect of ancestor; IDA direct assay; IEA electronic annotation; IEP expression pattern; IMP mutant phenotype

Genes annotated directly (7):
- dnaJ (chaperone protein DnaJ): enables, IDA PMID:8599944
- dnaK (chaperone protein DnaK): enables, IDA PMID:8599944
- flgM (anti-sigma factor for FliA (sigma(28))): enables, IMP PMID:17537210
- fliZ (DNA-binding transcriptional regulator FliZ): enables, IEP PMID:18765794; IMP PMID:18765794
- rsd (regulator of sigma D): enables, IDA PMID:9560209
- rseA (anti-sigma-E factor RseA): enables, IMP PMID:9159522; IEA; IBA
- rssB (regulator of RpoS): enables, IDA PMID:10672187
